Organism: Mus musculus
Source: Mouse Genome Informatics, Mammalian Phenotype annotations of single-gene genotypes

Genes whose perturbation gives this phenotype (102):
- Ache (acetylcholinesterase): Ache<tm3Pata>/Ache<tm3Pata> PMID:16289062; Ache<tm4Pata>/Ache<tm4Pata> PMID:16289062
- Akna (AT-hook transcription factor): Akna<tm1Mak>/Akna<tm1Mak> PMID:21606955
- Akt1 (Akt serine/threonine kinase 1): Akt1<tm1Hem>/Akt1<tm1Hem> PMID:12783884
- alp (alopecia, recessive): alp/alp PMID:22896273
- Alpl (alkaline phosphatase, liver/bone/kidney): Alpl<tm1Jlm>/Alpl<tm1Jlm> PMID:9056646
- Araf (Araf proto-oncogene, serine/threonine kinase): Araf<tm1Mmc>/Araf<tm1Mmc> PMID:8805280; Araf<tm1Mmc>/Y PMID:8805280
- Arhgdia (Rho GDP dissociation inhibitor alpha): Arhgdia<tm1Ytk>/Arhgdia<tm1Ytk> PMID:10498891
- Arx (aristaless related homeobox): Arx<tm1Pgr>/Y PMID:14561778
- Atp2b1 (ATPase, Ca++ transporting, plasma membrane 1): Atp2b1<Tg(Thy1-CHMP2B*)1Rene>/Atp2b1<+> PMID:27329763; Atp2b1<Tg(Thy1-CHMP2B*)1Rene>/Atp2b1<Tg(Thy1-CHMP2B*)1Rene> PMID:27329763
- Bcat2 (branched chain aminotransferase 2, mitochondrial): Bcat2<m1Ytc>/Bcat2<m1Ytc> PMID:14755340
- Btd (biotinidase): Btd<tm1Bwol>/Btd<tm1Bwol> PMID:21051254
- Cacna1a (calcium channel, voltage-dependent, P/Q type, alpha 1A subunit): Cacna1a<tg-rol>/Cacna1a<tg-rol> PMID:4799944
- Ccr10 (C-C motif chemokine receptor 10): Ccr10/Cntnap1<tm1Bhat>/Ccr10/Cntnap1<tm1Bhat> PMID:11395000
- Cdk5 (cyclin dependent kinase 5): Cdk5<tm1Kul>/Cdk5<tm1Kul> PMID:8855328
- Cdon (cell adhesion associated, oncogene regulated): Cdon<tm1Rsk>/Cdon<tm1Rsk> PMID:16648472; Cdon<tm2Rsk>/Cdon<tm2Rsk> PMID:16648472
- Chrne (cholinergic receptor, nicotinic, epsilon polypeptide): Chrne<tm1Jrs>/Chrne<tm1Jrs> PMID:9362465; Chrne<tm1Vwi>/Chrne<tm1Vwi> PMID:8917583
- Chsy1 (chondroitin sulfate synthase 1): Chsy1<tm1Lex>/Chsy1<tm1Lex>
- Cisd2 (CDGSH iron sulfur domain 2): Cisd2<Gt(XS0445)Wtsi>/Cisd2<Gt(XS0445)Wtsi> PMID:22343142
- Cntn1 (contactin 1): Cntn1<tm1Brns>/Cntn1<tm1Brns> PMID:10595523
- Cntnap1 (contactin associated protein-like 1): Ccr10/Cntnap1<tm1Bhat>/Ccr10/Cntnap1<tm1Bhat> PMID:11395000; Cntnap1<tm1Bhat>/Cntnap1<tm1Bhat> PMID:16551741
- cod (cerebellar outflow degeneration): cod/cod
- Col1a1 (collagen, type I, alpha 1): Col1a1<M1Jrt>/Col1a1<+> PMID:24443344
- Col4a1 (collagen, type IV, alpha 1): Col4a1<deltaex40>/Col4a1<+> PMID:16598045
- Ctsd (cathepsin D): Ctsd<m1J>/Ctsd<m1J>
- Cycs (cytochrome c, somatic): Cycs<tm1Mak>/Cycs<tm1Mak> PMID:15907471
- Dab1 (disabled 1): Dab1<scm-5J>/Dab1<scm-5J>
- Dbi (diazepam binding inhibitor): Dbi<tm1Smdp>/Dbi<tm1Smdp> PMID:21106527
- Dhcr7 (7-dehydrocholesterol reductase): Dhcr7<tm1Fdp>/Dhcr7<tm1Fdp> PMID:11230174
- Dock3 (dedicator of cyto-kinesis 3): Dock3<tm1Dasc>/Dock3<tm1Dasc> PMID:19129390
- Dst (dystonin): Dst<dt-38J>/Dst<dt-38J>
- Edn2 (endothelin 2): Edn2<tm1Ywa>/Edn2<tm1Ywa> PMID:24763822
- Egr2 (early growth response 2): Egr2<tm2Jmi>/Egr2<tm2Jmi> PMID:19244508
- Fancd2 (Fanconi anemia, complementation group D2): Fancd2<em1Tzh>/Fancd2<em1Tzh> PMID:31078270
- Fgf14 (fibroblast growth factor 14): Fgf14<tm1Dor>/Fgf14<tm1Dor> PMID:17678857
- Gabbr1 (gamma-aminobutyric acid type B receptor subunit 1): Gabbr1<tm1Dgen>/Gabbr1<tm1Dgen>
- Gal3st1 (galactose-3-O-sulfotransferase 1): Gal3st1<tm1Kho>/Gal3st1<tm1Kho> PMID:11917099
- Galc (galactosylceramidase): Galc<twi-5J>/Galc<twi-5J> PMID:23620143
- Gan (giant axonal neuropathy): Gan<tm1Yany>/Gan<tm1Yany> PMID:16565160
- Gbe1 (1,4-alpha-glucan branching enzyme 1): Gbe1<tm2.1Hoa>/Gbe1<tm2.1Hoa> PMID:26385640
- Gnas (GNAS complex locus): Gnas<tm1Kel>/Gnas<+> PMID:15273686
- Grm1 (glutamate receptor, metabotropic 1): Grm1<tm1Dgen>/Grm1<tm1Dgen>
- Hoxc13 (homeobox C13): Hoxc13<tm1Mrc>/Hoxc13<tm1Mrc> PMID:9420327; Hoxc13<tm2Mrc>/Hoxc13<tm2Mrc> PMID:9420327
- Hsd11b2 (hydroxysteroid 11-beta dehydrogenase 2): Hsd11b2<tm1Yko>/Hsd11b2<tm1Yko> PMID:10074485
- Ilf3 (interleukin enhancer binding factor 3): Ilf3<tm1Pnk>/Ilf3<tm1Pnk> PMID:15746098
- Itpr1 (inositol 1,4,5-trisphosphate receptor 1): Itpr1<opt>/Itpr1<opt> PMID:9302515
- Kcnb2 (potassium voltage gated channel, Shab-related subfamily, member 2): Kcnb2<tm1Lex>/Kcnb2<tm1Lex>
- Kcnj10 (potassium inwardly-rectifying channel, subfamily J, member 10): Kcnj10<tm1Lst>/Kcnj10<tm1Lst> PMID:11466414
- Kel (Kell metallo-endopeptidase): Kel<tm1Slee>/Kel<tm1Slee> PMID:19544475
- Kif14 (kinesin family member 14): Kif14<lag>/Kif14<lag> PMID:23308235
- Lhx6 (LIM homeobox protein 6): Lhx6<tm2Vpa>/Lhx6<tm2Vpa> PMID:17376969
- Mad2l2 (MAD2 mitotic arrest deficient-like 2): Mad2l2<tm1Ymu>/Mad2l2<tm1Ymu> PMID:23463509
- Maf (MAF bZIP transcription factor): Maf<tm1Gsb>/Maf<tm1Gsb> PMID:10603348
- Mcoln1 (mucolipin 1): Mcoln1<tm1Sasl>/Mcoln1<tm1Sasl> PMID:17924347
- Mecom (MDS1 and EVI1 complex locus): Mecom<tm2.2Aspe>/Mecom<tm2.2Aspe> PMID:24586749
- Mir205 (microRNA 205): Mir205<tm1.2Yir>/Mir205<tm1.2Yir> PMID:23974039
- mneu (motor neuron disease): mneu/mneu PMID:6652503
- Mocs2 (molybdenum cofactor synthesis 2): Mocs2<tm1(KOMP)Vlcg>/Mocs2<tm1(KOMP)Vlcg> PMID:27138983
- Mpz (myelin protein zero): Mpz<tm1Msch>/Mpz<tm1Msch> PMID:1384988
- Myt1l (myelin transcription factor 1-like): Myt1l<em1Jdd>/Myt1l<+> PMID:34614421
- Ndrg1 (N-myc downstream regulated gene 1): Ndrg1<tm1Myta>/Ndrg1<tm1Myta> PMID:21303696; Ndrg1<str>/Ndrg1<str> PMID:21303696
- nma (neuromuscular ataxia): nma/nma PMID:11003693
- Nova1 (NOVA alternative splicing regulator 1): Nova1<tm1Rbd>/Nova1<tm1Rbd> PMID:10719891
- nur23: nur23/nur23 PMID:12955145
- Pex1 (peroxisomal biogenesis factor 1): Pex1<tm1.1Hrw>/Pex1<tm1.1Hrw> PMID:31207289
- Pi4k2a (phosphatidylinositol 4-kinase type 2 alpha): Pi4k2a<Gt(AK0094)Wtsi>/Pi4k2a<Gt(AK0094)Wtsi> PMID:19581584
- Plaa (phospholipase A2, activating protein): Plaa<em1Pmi>/Plaa<em1Pmi> PMID:28413018; Plaa<em1Pmi>/Plaa<tm1(NCOM)Cmhd> PMID:28413018
- Prepl (prolyl endopeptidase-like): Prepl<tm1.2Sagh>/Prepl<tm1.2Sagh> PMID:24586561
- Pura (purine rich element binding protein A): Pura<tm1Herm>/Pura<tm1Herm> PMID:22010047
- Rab18 (RAB18, member RAS oncogene family): Rab18<Gt(EUCE0233a03)Hmgu>/Rab18<Gt(EUCE0233a03)Hmgu> PMID:24764192
- Rap1gds1 (RAP1, GTP-GDP dissociation stimulator 1): Rap1gds1<tm1Ytk>/Rap1gds1<tm1Ytk> PMID:10793158
- Rps2 (ribosomal protein S2): Rps2<tm1.1Geno>/Rps2<+> PMID:34103648
- Rps9 (ribosomal protein S9): Rps9<tm1.1Geno>/Rps9<tm1.1Geno> PMID:35235349
- Sack1h (scaffolding CK1 anchoring protein H): Fam83h<tm1.1Jpsi>/Fam83h<tm1.1Jpsi> PMID:26788537
- Sall3 (spalt like transcription factor 3): Sall3<tm1Apm>/Sall3<tm1Apm> PMID:15282310
- Sema3a (sema domain, immunoglobulin domain (Ig), short basic domain, secreted, (semaphorin) 3A): Sema3a<tm1Mcf>/Sema3a<tm1Mcf> PMID:8849723
- Shank3 (SH3 and multiple ankyrin repeat domains 3): Shank3<tm2.1Bux>/Shank3<tm2.1Bux> PMID:30302388
- Slc12a2 (solute carrier family 12, member 2): Slc12a2<tm1Dlp>/Slc12a2<tm1Dlp> PMID:10369265
- Slc12a6 (solute carrier family 12, member 6): Slc12a6<gaxp>/Slc12a6<gaxp> PMID:18343091
- Slc17a5 (solute carrier family 17 (anion/sugar transporter), member 5): Slc17a5<tm1Lex>/Slc17a5<tm1Lex> PMID:20007460
- Slc30a5 (solute carrier family 30 (zinc transporter), member 5): Slc30a5<tm1Ynak>/Slc30a5<tm1Ynak> PMID:12095919
- Smap1 (small ArfGAP 1): Smap1<tm1.1Sata>/Smap1<tm1.1Sata> PMID:23434593
- Snrpn (small nuclear ribonucleoprotein N): Snrpn<tm2Cbr>/Snrpn<+> PMID:16368707
- Sod2 (superoxide dismutase 2, mitochondrial): Sod2<tm1Leb>/Sod2<tm1Leb> PMID:8790408
- Sp9 (trans-acting transcription factor 9): Sp9<tm1.1Zyan>/Sp9<tm1.1Zyan> PMID:27452460
- Syne1 (spectrin repeat containing, nuclear envelope 1): Syne1<tm1.1Chen>/Syne1<tm1.1Chen> PMID:19864491
- Syngap1 (synaptic Ras GTPase activating protein 1 homolog (rat)): Syngap1<tm1.1Mabk>/Syngap1<tm1.1Mabk> PMID:15470153
- Synj1 (synaptojanin 1): Synj1<tm1Pdc>/Synj1<tm1Pdc> PMID:10535736
- Th (tyrosine hydroxylase): Th<tm1Rpa>/Th<tm1Rpa> PMID:7715703; Th<tm2Rpa>/Th<tm2Rpa> PMID:7715703
- Tk2 (thymidine kinase 2, mitochondrial): Tk2<tm1Mihi>/Tk2<tm1Mihi> PMID:18467430
- Tns1 (tensin 1): Tns1<tm1Efu>/Tns1<tm1Efu> PMID:9087448
- Tor1a (torsin family 1, member A (torsin A)): Tor1a<tm4.2Wtd>/Tor1a<tm4.2Wtd> PMID:26370418; Tor1a<tm2Wtd>/Tor1a<tm4.2Wtd> PMID:26370418
- Tph2 (tryptophan hydroxylase 2): Tph2<tm1Bdr>/Tph2<tm1Bdr> PMID:19520831
- Tpp1 (tripeptidyl peptidase I): Tpp1<tm1Dgen>/Tpp1<tm1Dgen>
- Trak1 (trafficking protein, kinesin binding 1): Trak1<hyrt>/Trak1<hyrt>
- Trim32 (tripartite motif-containing 32): Trim32<tm1Spc>/Trim32<tm1Spc> PMID:21775502
- Trp63 (transformation related protein 63): Trp63<tm2Brd>/Trp63<+> PMID:16107615
- Tusc2 (tumor suppressor 2, mitochondrial calcium regulator): Tusc2<tm1Avi>/Tusc2<tm1Avi> PMID:28351997
- Unc13a (unc-13 homolog A): Unc13a<tm1Bros>/Unc13a<tm1Bros> PMID:10440375
- Unc79 (unc-79 homolog): Unc79<tm1Mnkm>/Unc79<tm1Mnkm> PMID:16807365
- Usp14 (ubiquitin specific peptidase 14): Usp14<ax-J>/Usp14<ax-J> PMID:5855800
- Wasf1 (WASP family, member 1): Wasf1<Gt(VICTR37)1Kwak>/Wasf1<Gt(VICTR37)1Kwak> PMID:12716942
- Zmpste24 (zinc metallopeptidase, STE24): Zmpste24<tm1Sgy>/Zmpste24<+> PMID:12235369

Phenotype: weakness
state of being infirm or less strong than normal
Identifier: MP:0000746
Parent terms: is a abnormal physical strength
